Ohtahara syndrome
Homo sapiens, Enrichr library Rare Diseases AutoRIF Gene Lists

Set type: genes associated with a disease
Resource: https://amp.pharm.mssm.edu/geneshot/

Genes (113):
AARS1 ALDH7A1 ARV1 ARX ATP1A3 BAD BOK BRAT1 CA1 CA3 CACNA1A CASK CBL CBLIF CD59 CDKL5 CHD2 COL4A1 COL4A2 CSNK1G1 CYP2C9 DCX DNM1 DNM1L EBF3
ERBB4 FASN FCGR3B FGF12 FOS FOXG1 GABBR2 GABRA1 GABRB3 GALE GAN GCG GLDC GNAO1 GNB5 GPI GRIN2A HCN1 HDAC5 HP INA IQSEC2 KCNQ1 KCNQ2 KCNQ3
KCNT1 LGI1 LOX MAGI2 MBP MECP2 MTOR NAV1 NIPBL PCDH19 PDHA1 PIGA PIGO PIGP PIGQ PNKP PNPO POLE POMC PPP3CA PRKN PRRT2 PTPN23 RELN REN
RHO RYR1 RYR2 RYR3 SCN1A SCN1B SCN2A SCN8A SEPSECS SHOX2 SIK1 SLC13A5 SLC25A22 SLC35A3 SLC35A4 SLC9A6 SMC1A SPTAN1 SRGAP2 SRL SRPX2 STXBP1 SYNGAP1 TOR1A TRH
TRIO TSC1 TSC2 TST TUBA1A UBA5 UBE3A UFM1 UNC80 VAMP2 VLDLR WWOX ZEB2
